Organism: Homo sapiens
Source: miEAA, NPInter mature

microRNAs (2):
hsa-miR-145-3p hsa-miR-5195-3p

microRNA set: RP11-274B21.1
